Organism: Mus musculus
Source: Enrichr library MGI Mammalian Phenotype Level 4 2024
Set type: genes associated with a phenotype
Resource: http://www.informatics.jax.org/

Genes (28):
Ubb, Rp1l1, Prcd, Fam151b, Lpcat1, Cnga1, Rom1, Pde6b, Gja10, Mertk, Ctnna1, Cacna1f, Rpgr, Elovl4, Ptpn6, Rho, Gngt1, Impg2, Rpe65, Lrat, Sdccag8, Lztfl1, Ccdc66, Asrgl1, Myo7a,
Spata7, Slc24a1, Rp1

Gene list: Retina Rod Cell Degeneration MP:0008451
